adult deutocerebrum
Drosophila melanogaster, Alliance of Genome Resources curated wild-type expression

Deutocerebrum of the adult brain. Substantial portions are below the level of the esophagus (Ito et al., 2014).

Identifier: FBbt:00007146
Synonyms: adult deuterocerebrum
Parent terms: is a deutocerebrum; is a adult neuromere; part of adult antennal segment; part of adult cerebrum
Child terms with annotated genes: adult antennal lobe commissure (6); adult antennal lobe (196); cell body rind of adult deutocerebrum (3)

Genes expressed here (12):
- Dop2R (Dopamine 2-like receptor): (adult stage, immunohistochemistry) PMID:17443795
- chrb (charybde): (adult stage, in situ reporter)
- dlg1 (discs large 1): (adult stage, in situ reporter)
- Sytbeta (Synaptotagmin beta): (adult stage, in situ reporter)
- Pdcd4 (Programmed cell death 4): (adult stage, in situ reporter)
- ChAT (Choline acetyltransferase): (adult stage, in situ reporter) PMID:18803813
- alpha-Cat (alpha Catenin): (adult stage, in situ reporter)
- sNPF (short neuropeptide F precursor): (adult stage, immunohistochemistry) PMID:18803813; (adult stage, RNA in situ) PMID:18803813
- kcc (kazachoc): (adult stage, immunohistochemistry) PMID:16943550
- ey (eyeless): (adult stage, in situ reporter) PMID:19140035
- CG6724 (uncharacterized protein): (adult stage, in situ reporter)
- CG1640 (uncharacterized protein): (adult stage, in situ reporter)

Further genes annotated to more specific terms (195):
Or85e, Rab21, 14-3-3epsilon, hth, robo3, Mmp2, Arc1, Ir76b, Rab5, Rab8, Gr64f, Rab14, Ir75a, mir-210, homer, Or49b, stmA, Or59b, IA-2, Toll-7, Gr66a, peb, Nplp1, for, Octbeta3R,
Hel89B, Ir8a, Or47a, VGAT, SIFa, Or22b, Or85d, Dh44, arm, Or33a, Ntan1, CG1648, SLC22A, 5-HT2A, Tab2, Or82a, Or67c, tim, Rdl, Dh31, Indy, Rab19, AstA, Or59c, bun,
Ir64a, SerT, nemy, sNPF-R, Or67b, Mip, caps, Rab39, Or46a, Or85f, Rab26, Ir25a, Or19a, brv1, Ptp10D, Or43b, per, robo2, orb, robo1, ptc, Task6, ced-6, Or71a, Or67a,
Or85a, DAT, Mocs1, mGluR, Ir75d, Tk, Rab18, Or65b, RabX6, Toll-6, Rab35, Slob, Rab23, Ir84a, Gr21a, Ir94e, Rab7, Or83c, Or69a, Or67d, Orco, Ir41a, Or33b, Gr5a, RabX4,
Fas3, CG14207, hep, gb, Gr64b, RabX1, Rab6, Drl-2, Ir68a, sca, nompC, Nrx-1, tap, mir-let7, Ir76a, dnc, Task7, aop, Gfrl, DopEcR, Or9a, Frmd5, Or65a, Or88a, Or43a,
drl, Rab2, Ir93a, Or65c, dysc, Or7a, fkh, Hsp110, Ent2, Rab30, Ir92a, DCP2, Or13a, TkR99D, Appl, lncRNA:let7C, Eaat2, fru, Dop1R1, Pde11, Or35a, Or10a, Rab3, drk, Rab4,
Or23a, alrm, Or33c, Ir31a, Ms, Or42a, PsGEF, lncRNA:sphinx, Ca-alpha1T, Sxl, Wnt5, Rab11, Tdc2, scrib, bsk, e, DIP-gamma, Or42b, Or19b, pdm2, Or47b, Ten-m, Gr28a, Or2a, Ir40a,
lz, Rab1, TyrR, Ten-a, Gr63a, Or92a, Or98a, Rab9, Or49a, VGlut, Drep2, brp, drpr, Or22a, PICK1, esg, hec, Or56a, Rab10, apt
